# multi-pass transmembrane protein insertion into ER membrane

Organism: Xenopus tropicalis
Source: Gene Ontology annotations
Aspect: biological process
Evidence codes: IEA electronic annotation; ISS sequence or structural similarity

A process of protein insertion of multi-pass membrane proteins into the endoplasmic reticulum (ER) membrane. Insertion of multi-pass membrane proteins is mediated by the multi-pass translocon complex and takes place following membrane insertion of the first few transmembrane segments of proteins by the SEC61 complex to promote insertion of subsequent transmembrane regions.

Genes annotated directly (2):
- nomo3 (NODAL modulator 3): acts upstream of or within, IEA
- tmem147 (transmembrane protein 147): acts upstream of or within, ISS

Identifier: GO:0160063
Parent terms: is a protein insertion into ER membrane
